Organism: Mus musculus
Source: Gene Ontology annotations
Aspect: molecular function
Evidence codes: IEA electronic annotation; ISO sequence orthology

Genes annotated directly (1):
- Wrn (Werner syndrome RecQ like helicase): enables, IEA; ISO

Genes annotated directly: enables, ISO (4):
Blm, Pot1a, Pot1b, Recql4

GO term: telomeric D-loop binding
Binding to a telomeric D-loop. A telomeric D-loop is a three-stranded DNA displacement loop that forms at the site where the telomeric 3' single-stranded DNA overhang (formed of the repeat sequence TTAGGG in mammals) is tucked back inside the double-stranded component of telomeric DNA molecule, thus forming a t-loop or telomeric-loop and protecting the chromosome terminus.
Identifier: GO:0061821
Synonyms: telomeric Displacement-loop binding
Parent terms: is a D-loop DNA binding
